# regulation of programmed cell death

Organism: Dictyostelium discoideum
Source: Gene Ontology annotations
Aspect: biological process
Evidence codes: IEA electronic annotation

Any process that modulates the frequency, rate or extent of programmed cell death, cell death resulting from activation of endogenous cellular processes.

Genes annotated directly (3):
- aifB (hypothetical protein): involved in, IEA
- aifC (hypothetical protein): involved in, IEA
- aifD (hypothetical protein): involved in, IEA

Further genes annotated to more specific terms (4):
DDB_G0281291, tmem164, dimB, mrps4

Identifier: GO:0043067
Parent terms: is a regulation of cellular process
Regulates: regulates programmed cell death
Child terms with annotated genes: regulation of apoptotic process (1); positive regulation of programmed cell death (2); negative regulation of programmed cell death (1); regulation of ferroptosis (1)
